microRNA set: RAB4B
Species: Homo sapiens
Database: miEAA, NPInter mature

microRNAs (13):
- hsa-miR-377-3p
- hsa-miR-622
- hsa-miR-937-3p
- hsa-miR-149-3p
- hsa-miR-493-5p
- hsa-miR-378a-5p
- hsa-miR-4299
- hsa-miR-342-3p
- hsa-miR-296-3p
- hsa-miR-484
- hsa-miR-1226-3p
- hsa-miR-873-5p
- hsa-miR-378c
